response to alkaline pH
Dictyostelium discoideum, Gene Ontology annotations

Any process that results in a change in state or activity of a cell or an organism (in terms of movement, secretion, enzyme production, gene expression, etc.) as a result of a pH stimulus with pH > 7. pH is a measure of the acidity or basicity of an aqueous solution.

Identifier: GO:0010446
Synonyms: response to basic pH
Parent terms: is a response to pH
Aspect: biological process
Evidence codes: IDA direct assay; IEA electronic annotation

Genes annotated directly (2):
- efaAI (elongation factor 1 alpha): involved in, IDA PMID:7797506; IEA
- efaAII (elongation factor 1 alpha): involved in, IDA PMID:7797506; IEA
